Organism: Homo sapiens
Source: Harmonizome dataset GO Biological Process Annotations 2025
Set type: biological process
Association: gene-biological process associations from curated gene annotations
Measurement: association by literature curation

Genes (13):
- ABCA1 (ATP binding cassette subfamily A member 1)
- APOA2 (apolipoprotein A2)
- APOC1 (apolipoprotein C1)
- ABCG1 (ATP binding cassette subfamily G member 1)
- APOC3 (apolipoprotein C3)
- APOA4 (apolipoprotein A4)
- SPNS1 (SPNS lysolipid transporter 1, lysophospholipid)
- ABCA12 (ATP binding cassette subfamily A member 12)
- APOA5 (apolipoprotein A5)
- APOE (apolipoprotein E)
- APOA1 (apolipoprotein A1)
- ABCA7 (ATP binding cassette subfamily A member 7)
- APOC2 (apolipoprotein C2)

Gene set: phospholipid efflux
The directed movement of a phospholipid out of a cell or organelle. (Gene Ontology, GO_0033700)
Link: http://amigo.geneontology.org/amigo/term/GO:0033700
